Organism: Homo sapiens
Source: ChEA3 tissue library, innate immunity
Content: genes co-expressed with the factor in samples of this tissue

Co-expressed genes (300):
ST6GALNAC2P1, OR4A4P, KRTAP20-2, MTND5P34, RP11-552J9.11, RP11-583F24.4, FRG2B, RPS7P2, KRT39, MTCO2P32, SLC9A3P2, RP5-1087E8.2, OR2T4, OR5I1, MTATP6P3, FSHB, RP11-361M10.4, CYP1D1P, RP11-65B23.3, OR13H1, RP11-404E12.1, CICP23, MAGEB6, RP11-278L15.4, SLC22A6,
RP11-156J23.1, RP11-788M5.3, CST11, TAAR5, TCEAL4P1, RP11-472F21.1, WBP2P1, PKP4P1, EFL1P2, RP11-521A24.1, RP11-436P7.2, RNF19BPX, ACCSL, OR4C14P, RP11-483E23.9, OR4R2P, AC010091.1, OR51A7, LRIT1, AC002486.2, RP1-172I22.1, OR5M6P, OR4L1, GPR148, CRB3P1,
KRTAP5-6, RP11-497J7.4, NANOGNBP1, KRTAP9-4, TRAV11, SLC2A2, RP11-109M19.4, RP11-638L3.2, DCDC2C, TAAR2, SNRPCP18, PRAMEF15, SDR42E1P4, RP1-253B10.1, FSCB, PCNPP5, MTND6P8, MRPS35P2, IGHVIII-2-1, OOSP1P2, NANOGNBP2, RPS6P23, PRMT5P1, AC110754.3, OR1F12P,
LL22NC03-123E1.5, MSANTD2P1, KRTAP12-2, OR4A17P, OR4C10P, RPL13AP, RP11-212J19.1, KRTAP10-11, KRTAP2-2, RNF10P1, RPS3AP42, GSTA12P, SDR42E1P2, HAPLN3, HMGB3P19, CTD-2347I17.1, LL0XNC01-220B11.1, RP11-498E11.2, AC099799.1, GAGE12E, USP17L22, RP11-115A15.4, ART1, RP11-511I11.2, TBC1D3P6,
OR10T2, CHCHD2P5, ASS1P4, EIF4BP4, PRSS44P, TRIM60P16, CTD-2287O16.3, RP11-215I16.1, RP11-810K23.7, APOL5, OR8K3, GABRA6, RP4-724P12.2, RP11-277J24.1, AC092646.2, ELOA3P, KRTAP6-1, ELOA2, CRYGA, EIF5P2, RPL39P31, MRPL57P1, OSBPL9P3, RP11-666A20.3, SERPINA7,
PRSS50, RP11-420L9.2, IZUMO3, AC112719.1, OR5K4, TMEM31, RP11-98L5.4, RP11-536C10.26, OR51Q1, AC013403.13, HNRNPA1P40, MTND2P8, OR2V1, RP11-536C10.2, RPL23P4, RP11-1267H10.2, LCE2C, EIF4EP4, CFC1B, GBP1P1, H2AC1, CH17-53B9.4, RP11-648L3.1, NEURL3, BNIP3P3,
OR14A2, OR1X1P, RPL14P5, RNF24, CATSPERD, PUDPP3, EIF4BP1, RP11-64C12.7, KB-1980E6.2, MTND6P3, ZEB2P1, GJB1, CBX4, AC009237.13, XXBAC-BPGBPG34I8.2, MTND2P15, MTCYBP13, IL15RA, RP11-350J20.9, LYRM1, KRTAP19-2, DMP1, RP11-129I12.3, RP4-789D17.4, DIS3L2P1,
DDX10P2, ANKRD20A10P, MS4A18, RP11-322N21.2, GBP7, TOMM20P3, PRPF3, DCP1A, OR5M14P, XRCC6P5, RP11-503I22.2, DDX52, OR13C3, ICE2P1, KIF25, SLC10A5P1, OR2J2, ILF2P1, GAGE12H, AC012497.2, OR7E18P, ARID3A, OR5AR1, ATP4B, EDN3,
RP11-3M1.3, GCH1, SH2D3A, RFKP1, EIF1P2, RP11-747E23.1, SLX4IP, RP11-231E6.3, GNAT1, RP11-153F5.2, RP11-328L11.1, RP11-503N18.5, FAM177A1, RP11-505K1.1, RP11-200A13.3, RP11-51E20.1, ATF7IP2, GCNT4, ZNF285, GBP4, SIK3, MICA, CHEK2P4, KRT18P50, NEK4P1,
OR11J2P, PML, RPS7P5, POU2AF3, OR4A9P, RP11-529A4.16, RP11-348A7.1, RP11-478B11.2, RP11-119F7.6, SOCS2, RP11-635N19.2, APOL1, RP11-428P16.3, DEFB108D, OR4F14P, PPM1K, RP11-430G17.1, MTCO1P54, RP11-157G21.2, SSTR2, MTCYBP8, RELA, TEX47, TPT1P10, MYO10,
CNTLN, TRIM56, L2HGDH, PRAMEF4, SLC26A4, OR8J1, OR4P4, RARRES2P8, RP11-757C15.4, AC009474.1, RNF19B, GBP1, TRIM64DP, GJA4, CGAS, PNRC1, IL27, RP11-690C23.4, REXO1L9P, RP11-306K13.1, HMGB3P18, CHEK2P2, RP11-111N20.4, MRGPRX4, AC017081.1,
AC017081.3, RIPK1, DIP2C-AS1, N4BP2L1, CSAG1, ZDHHC14, SLAMF7, FZD5, RPL7P40, CT45A8, ZC3H12A, TRAF3IP2, GBP3, PDGFRL, KRTAP22-2, RP11-793L10.1, RP1-321E8.5, IGHVII-1-1, GPR50, AC004022.8, CSAG3, NOCT, IDO1, SOCS1, ZNF733P

Transcription factor: RBPJL (recombination signal binding protein for immunoglobulin kappa J region like)
